Organism: Danio rerio
Source: Gene Ontology annotations
Aspect: molecular function
Evidence codes: IBA biological aspect of ancestor

Genes annotated directly (1):
- aldob: enables, IBA

GO term: fructose-1-phosphate aldolase activity
Catalysis of the reaction: beta-D-fructose-1-phosphate = D-glyceraldehyde + dihydroxyacetone phosphate.
Identifier: GO:0061609
Parent terms: is a aldehyde-lyase activity
